palatal shelf (part 2 of 3)
Mus musculus, Alliance of Genome Resources curated wild-type expression

Identifier: EMAPA:17362
Parent terms: part of maxillary process; part of upper jaw
Child terms with annotated genes: palatal shelf epithelium (213); palatal shelf mesenchyme (212); palatal rugae (50); palatine vasculature (3)
Aspect: anatomical structure

Genes expressed here, continued:
- Gpx6: (TS22, RNA in situ) PMID:14681479
- Hmgcs1 (3-hydroxy-3-methylglutaryl-Coenzyme A synthase 1): (TS22, RNA in situ) PMID:14681479
- Gtf3c2: (TS22, RNA in situ) PMID:14681479
- Aff4: (TS22, RNA in situ) PMID:14681479
- Tecpr1 (tectonin beta-propeller repeat containing 1): (TS22, RNA in situ) PMID:17953485
- Psmc3: (TS22, RNA in situ) PMID:14681479
- Ube2g2: (TS22, RNA in situ) PMID:14681479
- Wnt11 (WNT family member 11): (TS21, RNA in situ) PMID:18191119; (TS22, RNA in situ) PMID:14681479; 1 more
- Suox: (TS22, RNA in situ) PMID:14681479
- Fibin: (TS23, RNA in situ) PMID:21267068
- Acvrl1: (TS22, RT-PCR) PMID:14729481
- Acadm: (TS22, RNA in situ) PMID:14681479
- Gstp1: (TS22, RNA in situ) PMID:14681479
- Crabp1: (TS22, RNA in situ) PMID:14681479
- Cpd: (TS22, RNA in situ) PMID:14681479
- Igf1: (TS22, RNA in situ) PMID:14681479
- Auts2: (TS22, RNA in situ) PMID:14681479
- Lta4h: (TS22, RNA in situ) PMID:14681479
- Cbr1: (TS22, RNA in situ) PMID:14681479
- Chst2: (TS21, RNA in situ) PMID:33898467; (TS21, RT-PCR) PMID:33898467; 1 more
- Txnip: (TS22, RNA in situ) PMID:14681479
- Ca15: (TS22, RNA in situ) PMID:14681479
- Rreb1: (TS22, RNA in situ) PMID:34897389
- Prex1: (TS23, RNA in situ) PMID:21267068
- Ctnnb1: (TS21, RNA in situ) PMID:18948417; (TS21, western) PMID:36358989; 1 more
- Mgp: (TS22, RNA in situ) PMID:14681479
- Nrp1: (TS22, RT-PCR) PMID:38280850
- Csnk2a2 (casein kinase 2, alpha prime polypeptide): (TS22, RNA in situ) PMID:14681479
- Tgfbr1: (TS22, RT-PCR) PMID:14729481; (TS21, RT-PCR) PMID:27180663
- Ngfr: (TS22, RNA in situ) PMID:14681479
- Epcam: (TS22, RNA in situ) PMID:14681479
- Map3k2: (TS22, RNA in situ) PMID:14681479
- Clu: (TS22, RNA in situ) PMID:14681479
- Man1a2: (TS22, RNA in situ) PMID:14681479
- Gadd45g: (TS22, RNA in situ) PMID:14681479
- Map3k5 (mitogen-activated protein kinase kinase kinase 5): (TS21, RT-PCR) PMID:17177285; (TS22, RT-PCR) PMID:17177285; 2 more
- Kif15: (TS22, RNA in situ) PMID:14681479
- Smpd2: (TS22, RNA in situ) PMID:14681479
- Hnf1b: (TS22, RNA in situ) PMID:14681479
- Atp6v1e1: (TS22, RNA in situ) PMID:14681479
- Mir92-1: (TS21, RT-PCR) PMID:22095742; (TS22, RT-PCR) PMID:22095742; 1 more
- Dmrt3: (TS22, RNA in situ) PMID:14681479
- Efnb1: (TS22, immunohistochemistry) PMID:8947026; (TS22, immunohistochemistry) PMID:20844017; 6 more
- Tle3: (TS22, RNA in situ) PMID:14681479
- Nectin1: (TS22, RT-PCR) PMID:28604778
- Trim9: (TS22, RNA in situ) PMID:14681479; (TS22, RNA in situ) PMID:17953485
- Has2: (TS22, RNA in situ) PMID:14681479; (TS21, RT-PCR) PMID:36358989; 4 more
- Parva (parvin, alpha): (TS22, RNA in situ) PMID:14681479
- Mstn (myostatin): (TS21, RT-PCR) PMID:30121012
- Cerk: (TS22, RNA in situ) PMID:14681479
- Mir382: (TS22, RT-PCR) PMID:42378856; (TS23, RT-PCR) PMID:42378856; 1 more
- Fkbp3: (TS22, RNA in situ) PMID:14681479
- Fzd1: (TS22, RNA in situ) PMID:14681479
- Chst15: (TS22, RNA in situ) PMID:14681479
- Fads2b: (TS23, RNA in situ) PMID:21267068
- Mki67: (TS21, immunohistochemistry) PMID:31943082; (TS21, immunohistochemistry) PMID:33996804; 7 more
- Dusp9: (TS22, RNA in situ) PMID:14681479
- Kif4: (TS22, RNA in situ) PMID:14681479
- Mtpn (myotrophin): (TS22, RNA in situ) PMID:14681479
- Hmgcs2: (TS22, RNA in situ) PMID:14681479
- Gne: (TS22, RNA in situ) PMID:14681479
- Gpi1: (TS22, RNA in situ) PMID:14681479
- Sdhb: (TS22, RNA in situ) PMID:14681479
- Gfpt1: (TS22, RNA in situ) PMID:14681479
- Pcdh17 (protocadherin 17): (TS22, RNA in situ) PMID:14681479
- Itgb4: (TS22, RT-PCR) PMID:28604778
- Sema6a: (TS23, RNA in situ) PMID:21267068
- Pcp4 (Purkinje cell protein 4): (TS22, RNA in situ) PMID:14681479
- Trim62: (TS23, RNA in situ) PMID:21267068
- Ndufs1: (TS22, RNA in situ) PMID:14681479
- Crem: (TS20, western) PMID:11354513; (TS22, western) PMID:11354513; 1 more
- Ocln: (TS22, RNA in situ) PMID:14681479
- Axin2: (TS21, RT-PCR) PMID:34150743
- Prrx1: (TS22, RNA in situ) PMID:14681479; (TS20, immunohistochemistry) PMID:11748565
- Itga4: (TS22, RNA in situ) PMID:14681479
- Sox11: (TS22, RNA in situ) PMID:14681479
- Nog: (TS21, immunohistochemistry) PMID:25704602
- Itga3: (TS22, RNA in situ) PMID:14681479
- Grin3a: (TS23, RNA in situ) PMID:21267068
- Ddx59: (TS21, RNA in situ) PMID:23972372
- Hap1: (TS22, RNA in situ) PMID:14681479
- Ajuba (ajuba LIM protein): (TS22, RT-PCR) PMID:28604778
- Scaf4: (TS22, RNA in situ) PMID:14681479
- Mars1: (TS22, RNA in situ) PMID:14681479
- Wnt6: (TS22, RNA in situ) PMID:14681479
- Pisd: (TS22, RNA in situ) PMID:14681479
- Dctd: (TS22, RNA in situ) PMID:14681479
- Setd5: (TS22, RNA in situ) PMID:14681479
- Pkm: (TS22, RNA in situ) PMID:14681479
- Ppt1: (TS22, RNA in situ) PMID:14681479
- Cbfb: (TS22, RNA in situ) PMID:14681479
- Pde5a: (TS22, RNA in situ) PMID:14681479
- Rbl2: (TS22, western) PMID:12627794; (TS21, western) PMID:12627794; 4 more
- Mmp15: (TS22, RNA in situ) PMID:14681479
- Vldlr: (TS22, RNA in situ) PMID:14681479
- Bace2: (TS22, RNA in situ) PMID:14681479
- Calm2: (TS22, RNA in situ) PMID:14681479
- Cnih2: (TS22, RNA in situ) PMID:14681479
- Selenos: (TS23, RNA in situ) PMID:21267068
- Sik1 (salt inducible kinase 1): (TS22, RNA in situ) PMID:14681479
- Meis2: (TS22, RNA in situ) PMID:14681479; (TS21, RNA in situ) PMID:41253813; 1 more
- Vdr: (TS22, RNA in situ) PMID:14681479
- Mir19b-1: (TS20, RT-PCR) PMID:22095742; (TS21, RT-PCR) PMID:22095742; 1 more
- Dnajb9 (DnaJ heat shock protein family (Hsp40) member B9): (TS22, RNA in situ) PMID:14681479
- Galnt17: (TS22, RNA in situ) PMID:14681479
- Fzd7: (TS22, RNA in situ) PMID:14681479
- Ccnd2: (TS22, RT-PCR) PMID:17177285; (TS22, RNA in situ) PMID:14681479; 2 more
- Ndrg2 (N-myc downstream regulated gene 2): (TS22, RNA in situ) PMID:14681479
- Gmps: (TS22, RNA in situ) PMID:14681479
- Slc38a10 (solute carrier family 38, member 10): (TS23, RNA in situ) PMID:21267068; (TS22, RNA in situ) PMID:14681479
- Col4a1: (TS22, RNA in situ) PMID:14681479
- Itpkb: (TS22, RNA in situ) PMID:14681479
- Ywhae: (TS22, RNA in situ) PMID:14681479
- Inhba: (TS22, RT-PCR) PMID:38280850
- Nars1: (TS22, RNA in situ) PMID:14681479
- Enpp2: (TS22, RNA in situ) PMID:14681479; (TS22, RNA in situ) PMID:10473125
- Hmgn1: (TS22, RNA in situ) PMID:14681479
- Idh3g: (TS22, RNA in situ) PMID:14681479
- Dlk1: (TS22, RNA in situ) PMID:14681479
- Rrm1: (TS22, RNA in situ) PMID:14681479
- Unc5d: (TS23, RNA in situ) PMID:21267068
- Klf4: (TS23, RNA in situ) PMID:21267068
- Zeb2: (TS22, RT-PCR) PMID:22261924; (TS22, RNA in situ) PMID:14681479
- Aldh4a1: (TS22, RNA in situ) PMID:14681479
- Ahcy: (TS22, RNA in situ) PMID:14681479
- Slc13a1 (solute carrier family 13 (sodium/sulfate symporters), member 1): (TS22, RNA in situ) PMID:14681479
- S100a10: (TS22, RNA in situ) PMID:14681479; (TS23, RNA in situ) PMID:21267068
- Cfap57: (TS20, RT-PCR) PMID:21574244
- Ghitm: (TS22, RNA in situ) PMID:14681479
- Ube3c: (TS22, RNA in situ) PMID:14681479
- Pcyt1b: (TS22, RNA in situ) PMID:14681479
- Pla2g12a: (TS22, RNA in situ) PMID:14681479
- Acsl3: (TS22, RNA in situ) PMID:14681479
- Gsn: (TS22, RNA in situ) PMID:14681479
- Bhlhe41: (TS23, RNA in situ) PMID:21267068
- Map2k1: (TS22, immunohistochemistry) PMID:18203667; (TS19, immunohistochemistry) PMID:18203667
- Ogt: (TS22, RNA in situ) PMID:14681479
- Sned1 (sushi, nidogen and EGF-like domains 1): (TS23, RNA in situ) PMID:21267068
- Fgfr2: (TS21, RNA in situ) PMID:18948417; (TS21, RNA in situ) PMID:20133659; 2 more
- Farsb: (TS22, RNA in situ) PMID:14681479
- Lrrtm3: (TS23, RNA in situ) PMID:21267068
- Slc2a1: (TS20, RT-PCR) PMID:21574244
- Adamts9: (TS21, RNA in situ) PMID:33898467; (TS21, RT-PCR) PMID:33898467
- Spcs1: (TS22, RNA in situ) PMID:14681479
- Stil: (TS22, RNA in situ) PMID:14681479
- Zfand5: (TS22, RNA in situ) PMID:14681479
- Nectin4 (nectin cell adhesion molecule 4): (TS22, RT-PCR) PMID:28604778
- Thbs2: (TS22, RNase protection) PMID:10669089; (TS21, RNase protection) PMID:10669089; 2 more
- Acot1: (TS22, RNA in situ) PMID:14681479
- Nek2: (TS21, RT-PCR) PMID:24206222
- Pmel: (TS22, RNA in situ) PMID:14681479
- Tsc22d1: (TS22, RNA in situ) PMID:14681479
- Ass1: (TS22, RNA in situ) PMID:14681479
- Robo1: (TS23, RNA in situ) PMID:21267068
- Id1: (TS22, RNA in situ) PMID:8922523
- Acp5: (TS23, RNA in situ) PMID:21267068
- Cnih3: (TS22, RNA in situ) PMID:14681479
- Slc9a1: (TS20, RT-PCR) PMID:21574244
- Wnt10a: (TS22, RT-PCR) PMID:19598129; (TS21, RT-PCR) PMID:19598129; 2 more
- Wnk1: (TS22, RNA in situ) PMID:14681479
- Bnc2: (TS22, knock-in reporter) PMID:19706529
- Smad6: (TS20, western) PMID:14502566; (TS21, western) PMID:14502566; 1 more
- Rac2: (TS21, RT-PCR) PMID:17177285; (TS20, RT-PCR) PMID:17177285; 1 more
- Idh3a: (TS22, RNA in situ) PMID:14681479
- Emx2: (TS21, RT-PCR) PMID:30121012
- Cdh8: (TS22, RNA in situ) PMID:14681479; (TS22, RNA in situ) PMID:17953485
- Nf2: (TS22, RNA in situ) PMID:14681479
- Cdo1: (TS22, RNA in situ) PMID:14681479
- Gabra1: (TS23, RNA in situ) PMID:21267068
- Rcc1: (TS23, RNA in situ) PMID:21267068
- Golga4: (TS22, RNA in situ) PMID:14681479
- Syncrip: (TS22, RNA in situ) PMID:14681479
- S100b: (TS22, RNA in situ) PMID:14681479
- Frzb: (TS22, RNA in situ) PMID:14681479
- Ankrd11: (TS21, immunohistochemistry) PMID:33996804
- Arnt: (TS20, RT-PCR) PMID:10048155; (TS22, RT-PCR) PMID:10048155; 1 more
- Ptgfrn: (TS23, RNA in situ) PMID:21267068
- Tnnt2: (TS21, RT-PCR) PMID:30121012
- Msx2: (TS21, RT-PCR) PMID:34150743; (TS19, RNA in situ) PMID:9207129
- Pcdha: (TS22, RNA in situ) PMID:14681479
- Fgf21: (TS22, RNA in situ) PMID:14681479
- Gas5: (TS22, RNA in situ) PMID:14681479
- Runx1: (TS21, RNA in situ) PMID:19000669; (TS22, RNA in situ) PMID:14681479; 2 more
- Pld3: (TS22, RNA in situ) PMID:14681479
- Krtap12-1: (TS22, RNA in situ) PMID:14681479
- E2f3: (TS22, RNA in situ) PMID:14681479; (TS20, western) PMID:28698574; 2 more
- Aldoa: (TS22, RNA in situ) PMID:14681479
- Rbm4: (TS22, RNA in situ) PMID:14681479
- Cyp4f13: (TS22, RNA in situ) PMID:14681479
- Kremen1: (TS22, RNA in situ) PMID:14681479
- Plcb1: (TS22, RNA in situ) PMID:14681479
- Ccna2: (TS22, RNA in situ) PMID:14681479
- Acadl: (TS22, RNA in situ) PMID:14681479
- Efna5: (TS22, RNA in situ) PMID:14681479
- Hes6 (hairy and enhancer of split 6): (TS22, RNA in situ) PMID:14681479
- Rfx7: (TS22, RNA in situ) PMID:14681479
- Adcyap1: (TS23, RNA in situ) PMID:21267068
- Acvr1: (TS22, RT-PCR) PMID:14729481
- Hadha: (TS22, RNA in situ) PMID:14681479
- Ccn1: (TS22, RNA in situ) PMID:14681479
- Rara: (TS22, RNA in situ) PMID:14681479
- Tnni1: (TS21, RT-PCR) PMID:30121012
- Mybbp1a: (TS22, RNA in situ) PMID:14681479
- 5730585A16Rik: (TS21, RT-PCR) PMID:17520166; (TS22, RT-PCR) PMID:17520166
- Tgfb1: (TS22, northern) PMID:7842167; (TS22, northern) PMID:8916368; 7 more
- Smpd3 (sphingomyelin phosphodiesterase 3, neutral): (TS23, RNA in situ) PMID:21267068
- Lrrc3: (TS22, RNA in situ) PMID:14681479
- Mir24-1: (TS21, RNA in situ) PMID:27471470
- Wnt9a: (TS22, RNA in situ) PMID:14681479
- Slitrk1 (SLIT and NTRK-like family, member 1): (TS21, RT-PCR) PMID:30121012
- Ano6: (TS20, RNA in situ) PMID:19059364
- Pkp1: (TS22, RT-PCR) PMID:28604778
- Tcf4: (TS22, RNA in situ) PMID:14681479
- Sprr1a: (TS22, RNA in situ) PMID:14681479
- Tnn: (TS22, RT-PCR) PMID:32581832; (TS21, RT-PCR) PMID:32581832; 1 more
- Icmt: (TS22, RNA in situ) PMID:14681479
- Man1a: (TS23, RNA in situ) PMID:21267068
- Dcn: (TS22, RNA in situ) PMID:14681479
- Gpx7: (TS23, RNA in situ) PMID:21267068
- Sox2: (TS22, RNA in situ) PMID:14681479
- P4ha3 (procollagen-proline, 2-oxoglutarate 4-dioxygenase (proline 4-hydroxylase), alpha polypeptide III): (TS21, RT-PCR) PMID:30121012
- Mapk9: (TS22, western) PMID:17177285; (TS21, western) PMID:17177285; 1 more
- Esco2: (TS22, RNA in situ) PMID:14681479
- Nudt2: (TS22, RNA in situ) PMID:14681479
- Srpk1: (TS22, RNA in situ) PMID:14681479
- Ugt1a6a: (TS22, RNA in situ) PMID:14681479
- Mafb (MAF bZIP transcription factor B): (TS21, RNA in situ) PMID:20436469
- Hs6st1 (heparan sulfate 6-O-sulfotransferase 1): (TS22, RNA in situ) PMID:14681479
- Lrrc32: (TS21, RNA in situ) PMID:33898467; (TS21, RT-PCR) PMID:33898467
- Tpi1: (TS22, RNA in situ) PMID:14681479
- Cyp7b1: (TS22, RNA in situ) PMID:14681479
- Notch3: (TS22, RNA in situ) PMID:14681479
- Ndufs4: (TS22, RNA in situ) PMID:14681479
- Lef1 (lymphoid enhancer binding factor 1): (TS22, RT-PCR) PMID:28604778; (TS22, RNA in situ) PMID:14681479
- Sulf1: (TS20, RNA in situ) PMID:17593974
- Ezh1: (TS21, RNA in situ) PMID:35212626; (TS21, western) PMID:35212626
- Tube1 (tubulin, epsilon 1): (TS23, RNA in situ) PMID:21267068
- Bach1: (TS22, RNA in situ) PMID:14681479
- Pln: (TS22, RNA in situ) PMID:14681479
- Ahr: (TS22, RT-PCR) PMID:10048155; (TS21, RT-PCR) PMID:10048155; 2 more
- Epha4: (TS21, RNA in situ) PMID:26941654
- Suclg2: (TS22, RNA in situ) PMID:14681479
- Cpe: (TS22, RNA in situ) PMID:14681479
- Atf1 (activating transcription factor 1): (TS22, western) PMID:11354513; (TS21, western) PMID:11354513; 1 more
- Sim2: (TS22, RT-PCR) PMID:38280850; (TS22, RNA in situ) PMID:14681479
- Siah1b (siah E3 ubiquitin protein ligase 1B): (TS22, RNA in situ) PMID:14681479
- Kifc1: (TS22, RNA in situ) PMID:14681479
- Sost: (TS23, RNA in situ) PMID:14633986
- Sox9: (TS20, immunohistochemistry) PMID:40355462; (TS22, RNA in situ) PMID:14681479
- Apba2: (TS22, RNA in situ) PMID:14681479
- Tab2: (TS22, RNA in situ) PMID:14681479
- Sema5a: (TS22, RNA in situ) PMID:14681479
- Igf2: (TS22, RNA in situ) PMID:14681479
- Hmox1: (TS22, RNA in situ) PMID:14681479
- Prc1: (TS22, RNA in situ) PMID:14681479
- Ptprm (protein tyrosine phosphatase receptor type M): (TS22, RNA in situ) PMID:14681479
- Cdh11: (TS22, RNA in situ) PMID:14681479
- Cdh5: (TS22, RNA in situ) PMID:14681479
- Ube2k: (TS22, RNA in situ) PMID:14681479
- Hes1: (TS21, RT-PCR) PMID:34150743
- Pold3: (TS22, RNA in situ) PMID:14681479
- Rb1: (TS21, RT-PCR) PMID:12627794; (TS21, RT-PCR) PMID:17177285; 7 more
- Akr1b1: (TS22, RNA in situ) PMID:14681479
- Ephb1 (Eph receptor B1): (TS23, RNA in situ) PMID:26941654
- Melk: (TS22, RNA in situ) PMID:14681479
- Spon1: (TS21, RNA in situ) PMID:33898467; (TS21, RT-PCR) PMID:33898467
- Mrpl54: (TS23, RNA in situ) PMID:21267068
- Dgkg: (TS22, RNA in situ) PMID:14681479
- Foxq1: (TS21, RNA in situ) PMID:33898467; (TS21, RT-PCR) PMID:33898467
- Cdca7: (TS22, RNA in situ) PMID:14681479
- Btf3l4: (TS22, RNA in situ) PMID:14681479
- Tubb4a: (TS22, RNA in situ) PMID:14681479
- Cdh10: (TS22, RNA in situ) PMID:14681479
- Spi1: (TS22, RNA in situ) PMID:14681479
- Bdh1: (TS22, RNA in situ) PMID:14681479
- Pak1: (TS20, RT-PCR) PMID:17177285; (TS21, RT-PCR) PMID:17177285; 1 more
- Krt6a: (TS21, immunohistochemistry) PMID:25704602
- Got1: (TS22, RNA in situ) PMID:14681479
- Gsta4: (TS22, RNA in situ) PMID:14681479
- Col3a1: (TS22, immunohistochemistry) PMID:8984825; (TS21, immunohistochemistry) PMID:8984825
- Fyn: (TS22, RNA in situ) PMID:14681479
- Barx1: (TS21, RNA in situ) PMID:7669690
- Lhx3: (TS22, RNA in situ) PMID:14681479
- Slc35b4: (TS22, RNA in situ) PMID:14681479
- Tenm3: (TS22, RNA in situ) PMID:14681479
- Agpat2: (TS22, RNA in situ) PMID:14681479
- Itga5: (TS21, RT-PCR) PMID:27180663
- Tecr: (TS22, RNA in situ) PMID:14681479
- Cdc42: (TS20, RT-PCR) PMID:17177285; (TS22, RT-PCR) PMID:17177285; 1 more
- Zbtb16: (TS22, RNA in situ) PMID:14681479
- Panx3: (TS23, RNA in situ) PMID:21267068
- Lamb3: (TS22, RT-PCR) PMID:28604778
- Pofut2: (TS22, RNA in situ) PMID:14681479
- Actc1: (TS21, RT-PCR) PMID:30121012; (TS22, RNA in situ) PMID:14681479
- Ano8 (anoctamin 8): (TS20, RNA in situ) PMID:19059364
- Tcf7l1: (TS22, RNA in situ) PMID:14681479
- Homer1: (TS22, RNA in situ) PMID:14681479
- Cep83: (TS23, RNA in situ) PMID:21267068
- Myc: (TS23, RNA in situ) PMID:21267068
- Elovl5: (TS22, RNA in situ) PMID:14681479
- Ezr (ezrin): (TS22, RNA in situ) PMID:14681479
- Pcx: (TS22, RNA in situ) PMID:14681479
- Galnt1: (TS22, RNA in situ) PMID:14681479; (TS23, RNA in situ) PMID:21267068
- Fam114a2: (TS22, RNA in situ) PMID:14681479
- Prkaca: (TS22, RNA in situ) PMID:14681479
- Smad4: (TS22, RT-PCR) PMID:17177285; (TS22, western) PMID:14502566; 7 more
- Cd55b: (TS23, RNA in situ) PMID:21267068
- Tmem26: (TS23, RNA in situ) PMID:21267068; (TS22, RNA in situ) PMID:21980401
- Uty: (TS21, RNA in situ) PMID:35212626
- Gapdh: (TS22, RNA in situ) PMID:14681479
- Rbl1: (TS20, western) PMID:12627794; (TS21, western) PMID:12627794; 4 more
- Pcdhg: (TS22, RNA in situ) PMID:14681479
- Lrig1: (TS22, RNA in situ) PMID:14681479
- Odc1: (TS22, RNA in situ) PMID:14681479
- Mir92-2: (TS22, RT-PCR) PMID:22095742; (TS20, RT-PCR) PMID:22095742; 1 more
- Wrap53: (TS21, RNA in situ) PMID:35212626
- St3gal1: (TS22, RNA in situ) PMID:14681479
- Msrb3: (TS23, RNA in situ) PMID:21267068
- Erg: (TS22, RNA in situ) PMID:14681479
- Nek7: (TS22, RNA in situ) PMID:14681479
- Id3: (TS22, RNA in situ) PMID:8922523
- Mkln1: (TS22, RNA in situ) PMID:17049906; (TS20, RNA in situ) PMID:17049906
- Jun: (TS21, RNA in situ) PMID:39320016
- Amd1: (TS22, RNA in situ) PMID:14681479
- Cdh13: (TS22, RNA in situ) PMID:17953485; (TS22, RNA in situ) PMID:14681479
- Comt: (TS22, RNA in situ) PMID:14681479
- Cs: (TS22, RNA in situ) PMID:14681479
- Col11a1: (TS23, RNA in situ) PMID:21267068
- Arhgap11a: (TS22, RNA in situ) PMID:14681479
- Wnt7b: (TS22, RNA in situ) PMID:17953485; (TS22, RNA in situ) PMID:14681479
- Atp5pf: (TS22, RNA in situ) PMID:14681479
- Frat2: (TS22, RNA in situ) PMID:14681479
- Gpx8: (TS22, RNA in situ) PMID:14681479
- Hagh: (TS22, RNA in situ) PMID:14681479
- Cad: (TS22, RNA in situ) PMID:14681479
- Ldhb (lactate dehydrogenase B): (TS22, RNA in situ) PMID:14681479
- Pitx2 (paired-like homeodomain transcription factor 2): (TS22, RNA in situ) PMID:14681479
- Etv5: (TS21, RT-PCR) PMID:21195053; (TS21, RT-PCR) PMID:34150743; 1 more
- Tmem119: (TS23, RNA in situ) PMID:21267068
- Gria1: (TS23, RNA in situ) PMID:21267068; (TS22, RNA in situ) PMID:14681479; 1 more
- Slc25a3: (TS22, RNA in situ) PMID:14681479
- Extl3: (TS22, RNA in situ) PMID:14681479
- Gsc: (TS20, RNA in situ) PMID:8101169; (TS22, RNA in situ) PMID:8101169; 3 more
- Nrcam: (TS22, RNA in situ) PMID:14681479
- Adat1: (TS22, RNA in situ) PMID:14681479
- Pald1: (TS23, RNA in situ) PMID:21267068
- Man2b1 (mannosidase 2, alpha B1): (TS22, RNA in situ) PMID:14681479
- Cars1 (cysteinyl-tRNA synthetase 1): (TS22, RNA in situ) PMID:14681479
- Taldo1: (TS22, RNA in situ) PMID:14681479
- Rsph1: (TS22, RNA in situ) PMID:14681479
- Ptprd: (TS22, RNA in situ) PMID:14681479
- Prickle1: (TS22, RT-PCR) PMID:38280850; (TS20, RNA in situ) PMID:24689077; 1 more
- Adamts1: (TS22, RNA in situ) PMID:14681479
- Hipk2 (homeodomain interacting protein kinase 2): (TS22, RNA in situ) PMID:14681479
- Syt10: (TS22, RNA in situ) PMID:14681479
- Map2k2: (TS22, RT-PCR) PMID:17177285; (TS21, RT-PCR) PMID:17177285; 3 more
- Phf2: (TS22, RNA in situ) PMID:14681479
- Gli1: (TS21, RT-PCR) PMID:34150743
- Nudc: (TS22, RNA in situ) PMID:14681479
- Mdh1: (TS22, RNA in situ) PMID:14681479
- Fgf1: (TS22, RNA in situ) PMID:14681479
- Uqcrh: (TS22, RNA in situ) PMID:14681479
- Ep300: (TS21, RT-PCR) PMID:11963968; (TS21, western) PMID:11963968; 4 more
- Tle1: (TS22, RNA in situ) PMID:14681479
- Cox6c: (TS22, RNA in situ) PMID:14681479
- Stk25: (TS22, RNA in situ) PMID:14681479
- Gnai2: (TS22, RNA in situ) PMID:14681479
- Abcf2: (TS22, RNA in situ) PMID:14681479
- H2bc4: (TS22, RNA in situ) PMID:14681479
- Serpinf1: (TS22, RNA in situ) PMID:14681479
- Bambi: (TS22, RNA in situ) PMID:14681479
- Golgb1: (TS21, immunohistochemistry) PMID:28509431
- Perp: (TS22, RT-PCR) PMID:28604778
- Tfdp1: (TS21, immunohistochemistry) PMID:35212626
- Entpd6: (TS22, RNA in situ) PMID:14681479
- Lamc1: (TS22, RNA in situ) PMID:14681479
- Xpo1: (TS22, RNA in situ) PMID:14681479
- Timp1: (TS20, RT-PCR) PMID:10731089; (TS21, RT-PCR) PMID:10731089; 1 more
- Tgfb3 (transforming growth factor, beta 3): (TS20, northern) PMID:7842167; (TS23, northern) PMID:8916368; 6 more
- Gabre: (TS22, RNA in situ) PMID:14681479
- Foxj1: (TS22, RNA in situ) PMID:14681479
- Syne1: (TS22, RNA in situ) PMID:14681479
- Dab1: (TS22, RNA in situ) PMID:14681479
- Mn1: (TS23, RNA in situ) PMID:21267068
- Nr2f6: (TS22, RNA in situ) PMID:14681479
- Rgs5: (TS23, RNA in situ) PMID:21267068
- Sat1: (TS22, RNA in situ) PMID:14681479
- Nfatc4: (TS22, RT-PCR) PMID:17177285; (TS21, RT-PCR) PMID:17177285; 1 more
- Ndn: (TS22, RNA in situ) PMID:14681479
- Bnip3l: (TS22, RNA in situ) PMID:14681479
- Ak2: (TS22, RNA in situ) PMID:14681479
- Gata3: (TS22, RNA in situ) PMID:14681479
- Sfrp4: (TS22, RNA in situ) PMID:14681479
- Nkx2-4: (TS22, RNA in situ) PMID:14681479
- Mir23b: (TS21, RNA in situ) PMID:27471470; (TS20, RNA in situ) PMID:27471470
- Mthfd2: (TS22, RNA in situ) PMID:14681479
- Mcm5: (TS22, RNA in situ) PMID:14681479
- Slc22a17: (TS22, RNA in situ) PMID:14681479
- Rps6ka2: (TS22, RNA in situ) PMID:14681479
- Pdgfrl: (TS23, RNA in situ) PMID:21267068
- Hand2: (TS19, RNA in situ) PMID:19341725; (TS20, RNA in situ) PMID:19341725
- E2f2: (TS22, western) PMID:28698574; (TS20, western) PMID:28698574; 1 more
